Organism: Mus musculus
Source: Enrichr library MGI Mammalian Phenotype Level 4 2024
Set type: genes associated with a phenotype
Resource: http://www.informatics.jax.org/

Genes (94):
Cetn1, Iqub, Ccdc42, Iqcg, Cfap57, Bscl2, Cfap206, Prss21, Lrp8, Sirt1, Mns1, Dcaf17, Cfap119, Poc1b, Kpna4, Hoatz, Nphp1, Katnb1, Camk4, Ift56, Spata6, Cyp17a1, Eno4, Hmga2, Nme5,
Krt19, Rsph1, Tssk3, Ttc21a, Selenop, Gopc, Cfap69, Rpl39l, Cdk16, Akap3, Nectin2, Pfn4, Odf4, Dlec1, Tekt4, Actl7b, Egr4, Cep78, Hipk4, Cabcoco1, Cfap44, Ppp1cc, Cfap157, Septin12, Cfap43,
Brwd1, Kpna2, Dnah10, Arl2bp, Lztfl1, Mkrn2, Spag6, Dnah8, Entpd5, Cnot7, Dcun1d1, Ttc6, Meig1, Stk33, Dnah2, Cul4a, Ube2b, Gnrhr, Gmcl1, Armc2, Dnhd1, Cfap70, Cct6b, Bbs7, Adgb,
Qki, Wfs1, Cfap65, Drc7, Baz1a, Brdt, Grid2, Drc1, Oca2, Spmap2, Pms2, Fshr, Lrrc46, Fbxo24, Clip1, Best1, Dnaaf6, DYNLT2, Odf2

Gene set: Abnormal Sperm Flagellum Morphology MP:0008892
